Lysine-specific demethylase 5A (KDM5A)
Therapeutic Target Database, patented-recorded target

Gene: KDM5A
Synonyms: Retinoblastoma-binding protein 2; RBP2; RBBP2; RBBP-2; Jumonji/ARID domain-containing protein 1A; JARID1A; Histone demethylase JARID1A
Class: Paired donor oxygen oxidoreductase
EC number: EC 1.14.11.-
Function: Does not demethylate histone H3 'Lys-9', H3 'Lys-27', H3 'Lys-36', H3 'Lys-79' or H4 'Lys-20'. Demethylates trimethylated and dimethylated but not monomethylated H3 'Lys-4'. Regulates specific gene transcription through DNA-binding on 5'-CCGCCC-3' motif. May stimulate transcription mediated by nuclear receptors. Involved in transcriptional regulation of Hox proteins during cell differentiation. May participate in transcriptional repression of cytokines such as CXCL12. Plays a role in the regulation of the circadian rhythm and in maintaining the normal periodicity of the circadian clock. In a histone demethylase-independent manner, acts as a coactivator of the CLOCK-ARNTL/BMAL1-mediated transcriptional activation of PER1/2 and other clock-controlled genes and increases histone acetylation at PER1/2 promoters by inhibiting the activity of HDAC1. Seems to act as a transcriptional corepressor for some genes such as MT1F and to favor the proliferation of cancer cells. Histone demethylase that specifically demethylates 'Lys-4' of histone H3, thereby playing a central role in histone code.

Drugs by highest clinical status
Patented: 6EP (inhibitor); BDBM50158803 (inhibitor); US10022354, Example 151 (inhibitor); US9714230, 12 (inhibitor); BDBM50158791 (inhibitor); US10040779, Example 4 (inhibitor); US9611221, Example 9 (inhibitor); US9714230, 46 (inhibitor); BDBM50158794 (inhibitor); BDBM50158703 (inhibitor); AKOS020330656 (inhibitor); BDBM50158755 (inhibitor); US10174026, Example 99 (inhibitor); AKOS020330481 (inhibitor); US10022354, Example 5 (inhibitor); NCGC00381656-01 (inhibitor); US10174026, Example 2 (inhibitor); US10022354, Example 152 (inhibitor); US10040779, Example 1 (inhibitor); 1190312-92-5 (inhibitor)
Investigative: PBIT (inhibitor)
